GO term: glutathione metabolic process
Species: Macaca mulatta
Database: Gene Ontology annotations
Description: The chemical reactions and pathways involving glutathione, the tripeptide glutamylcysteinylglycine, which acts as a coenzyme for some enzymes and as an antioxidant in the protection of sulfhydryl groups in enzymes and other proteins; it has a specific role in the reduction of hydrogen peroxide (H2O2) and oxidized ascorbate, and it participates in the gamma-glutamyl cycle.
Identifier: GO:0006749
Synonyms: glutathione metabolism
Parent terms: is a modified amino acid metabolic process; is a sulfur compound metabolic process
Child terms with annotated genes: glutathione biosynthetic process (7); glutathione catabolic process (8)
Aspect: biological process
Evidence codes: IBA biological aspect of ancestor; IEA electronic annotation; ISS sequence or structural similarity

Genes annotated directly (2):
- GSTP1 (glutathione S-transferase pi 1): involved in, IEA; IBA; ISS
- SOD1 (superoxide dismutase 1): involved in, ISS

Genes annotated directly: involved in, IEA (16):
LOC700936, NIT1, GSTM5, FMO1, CNDP1, LOC720345, CTNS, CHAC1, MMACHC, GSTM1, CHAC2, GGT1, G6PD, GSTM2, GGT7, CNDP2

Genes annotated directly: involved in, IEA; IBA (6):
GSTK1, GSTM3, GSTM4, GSTO1, GSTO2, GSTT1

Genes annotated directly: involved in, IBA (9):
- GSTA3 (glutathione S-transferase alpha 3)
- GSTT2B (glutathione S-transferase theta 2B)
- GSTT4 (glutathione S-transferase theta 4)
- GSTZ1 (glutathione S-transferase zeta 1)
- HAGH (hydroxyacylglutathione hydrolase)
- HPGDS (hematopoietic prostaglandin D synthase)
- LOC699679 (glutathione S-transferase theta-4)
- LOC706634 (glutathione S-transferase theta-2B)
- TXNRD3 (thioredoxin reductase 3)

Genes annotated directly: involved in, IBA; IEA (5):
GSTA4, F6UJ19, ETHE1, GPX1, GSR

Further genes annotated to more specific terms (8):
DPEP1 GCLC GCLM GSS MGST2 OPLAH SLC1A1 SLC1A2
